# MAP3K13 (mitogen-activated protein kinase kinase kinase 13)

Organism: Homo sapiens
Source: KEA3, PhosD.All library
Content: substrates predicted by PhosD

Predicted substrates (42):
- MAP2K7 (mitogen-activated protein kinase kinase 7)
- MAP3K2 (mitogen-activated protein kinase kinase kinase 2)
- ILF3 (interleukin enhancer binding factor 3)
- SRPK1 (SRSF protein kinase 1)
- ALK (ALK receptor tyrosine kinase)
- DHX9 (DExH-box helicase 9)
- EIF2AK2 (eukaryotic translation initiation factor 2 alpha kinase 2)
- MAP3K11 (mitogen-activated protein kinase kinase kinase 11)
- CDK3 (cyclin dependent kinase 3)
- CDK1 (cyclin dependent kinase 1)
- MAP3K7 (mitogen-activated protein kinase kinase kinase 7)
- MAP3K4 (mitogen-activated protein kinase kinase kinase 4)
- MAP3K13 (mitogen-activated protein kinase kinase kinase 13)
- KCTD17 (potassium channel tetramerization domain containing 17)
- LRRK2 (leucine rich repeat kinase 2)
- PDGFRB (platelet derived growth factor receptor beta)
- TRIB3 (tribbles pseudokinase 3)
- MAP3K20 (mitogen-activated protein kinase kinase kinase 20)
- EGFR (epidermal growth factor receptor)
- MAP3K3 (mitogen-activated protein kinase kinase kinase 3)
- MAPK9 (mitogen-activated protein kinase 9)
- MAP3K1 (mitogen-activated protein kinase kinase kinase 1)
- ZNF346 (zinc finger protein 346)
- MAPK8 (mitogen-activated protein kinase 8)
- CHUK (component of inhibitor of nuclear factor kappa B kinase complex)
- STAU1 (staufen double-stranded RNA binding protein 1)
- STAU2 (staufen double-stranded RNA binding protein 2)
- MAP3K12 (mitogen-activated protein kinase kinase kinase 12)
- TARBP2 (TARBP2 subunit of RISC loading complex)
- IKBKB (inhibitor of nuclear factor kappa B kinase subunit beta)
- JAK1 (Janus kinase 1)
- ZNF446 (zinc finger protein 446)
- MAP2K4 (mitogen-activated protein kinase kinase 4)
- VRK2 (VRK serine/threonine kinase 2)
- ZNF397 (zinc finger protein 397)
- SCAND1 (SCAN domain containing 1)
- MAPK14 (mitogen-activated protein kinase 14)
- TYK2 (tyrosine kinase 2)
- MAP3K5 (mitogen-activated protein kinase kinase kinase 5)
- DICER1 (dicer 1, ribonuclease III)
- STRBP (spermatid perinuclear RNA binding protein)
- PRKRA (protein activator of interferon induced protein kinase EIF2AK2)
